Organism: Mus musculus
Source: Gene Ontology annotations
Aspect: biological process
Evidence codes: IBA biological aspect of ancestor; IDA direct assay; IEA electronic annotation; IEP expression pattern; IGI genetic interaction; IMP mutant phenotype; ISO sequence orthology; ISS sequence or structural similarity; NAS non-traceable author statement

Genes annotated directly (22):
- Abl2 (ABL proto-oncogene 2, non-receptor tyrosine kinase): involved in, IDA (occurs in glutamatergic synapse; occurs in hippocampal formation) PMID:27335408; IMP (occurs in glutamatergic synapse; occurs in hippocampal formation) PMID:27335408
- Bcan (brevican): involved in, IDA (occurs in glutamatergic synapse; occurs in hippocampal formation) PMID:28712654; IEP (occurs in glutamatergic synapse; occurs in hippocampal formation) PMID:28712654; IMP (occurs in glutamatergic synapse; occurs in hippocampal formation) PMID:28712654
- Ccdc39 (coiled-coil domain containing 39): acts upstream of or within, IMP PMID:34992132
- Chrdl1 (chordin-like 1): involved in, IMP (occurs in neuron) PMID:30344043
- Cx3cr1 (C-X3-C motif chemokine receptor 1): involved in, IMP (part of central nervous system maturation) PMID:24487234
- Erbb4 (erb-b2 receptor tyrosine kinase 4): involved in, ISO
- Igsf21 (immunoglobulin superfamily, member 21): involved in, IMP PMID:28864826
- Lnx1 (ligand of numb-protein X 1): involved in, IDA (occurs in hippocampal mossy fiber to CA3 synapse) PMID:30185604; IMP (occurs in hippocampal mossy fiber to CA3 synapse) PMID:30185604
- Nfia (nuclear factor I/A): acts upstream of or within, IMP (occurs in cerebellar granule cell) PMID:23407945
- Nlgn1 (neuroligin 1): involved in, NAS PMID:16242404
- Nrxn1 (neurexin I): involved in, NAS PMID:16242404
- Palm (paralemmin): involved in, IDA PMID:18287537; IBA
- Pfn1 (profilin 1): involved in, IDA (occurs in glutamatergic synapse; occurs in hippocampal formation) PMID:26951674; IMP (occurs in glutamatergic synapse; occurs in hippocampal formation) PMID:26951674
- Pten (phosphatase and tensin homolog): involved in, IMP PMID:18082964; IMP (occurs in cerebellar cortex; occurs in cerebellum; occurs in corpus callosum) PMID:18082964
- Robo2 (roundabout guidance receptor 2): involved in, IDA (occurs in glutamatergic synapse; occurs in hippocampal formation) PMID:34686348; IMP (occurs in glutamatergic synapse; occurs in hippocampal formation) PMID:34686348
- Sez6 (seizure related gene 6): acts upstream of or within, IGI with Sez6l (occurs in cerebellum) PMID:16814779; IGI with Sez6l2 (occurs in cerebellum) PMID:16814779 | involved in, IBA; IEA
- Sez6l (seizure related 6 homolog like): acts upstream of or within, IGI with Sez6 (occurs in cerebellum) PMID:16814779; IGI with Sez6l2 (occurs in cerebellum) PMID:16814779 | involved in, IBA; IEA
- Sez6l2 (seizure related 6 homolog like 2): acts upstream of or within, IGI with Sez6 (occurs in cerebellum) PMID:16814779; IGI with Sez6l (occurs in cerebellum) PMID:16814779 | involved in, IBA; IEA
- Shank1 (SH3 and multiple ankyrin repeat domains 1): involved in, ISS; ISO; IEA
- Slit2 (slit guidance ligand 2): involved in, ISO
- Sybu (syntabulin (syntaxin-interacting)): involved in, IBA; ISO; IEA
- Vezt (vezatin, adherens junctions transmembrane protein): involved in, IDA (occurs in hippocampal formation) PMID:22745500; IMP (occurs in hippocampal formation) PMID:22745500

Complexes and other annotated entities (2):
- NLGN1(+SSA+SSB) - NRXN1-beta(-SS4) complex: involved in, NAS PMID:16242404
- NLGN1(-SSA-SSB) - NRXN1-beta(-SS4) complex: involved in, NAS PMID:16242404

GO term: synapse maturation
The process that organizes a synapse so that it attains its fully functional state. Synaptic maturation plays a critical role in the establishment of effective synaptic connections in early development.
Identifier: GO:0060074
Synonyms: synaptic maturation
Parent terms: is a developmental maturation; is a synapse organization; part of nervous system development
Child terms with annotated genes: cell-cell adhesion involved in synapse maturation (2); protein-containing complex assembly involved in synapse maturation (1)
